# RP11-122G18.5

Organism: Homo sapiens
Source: miEAA, NPInter mature

microRNAs (1):
- hsa-miR-106a-3p
